Phenotype: decreased cell population growth on lysine and serine nitrogen source (part 1 of 2)
Species: Schizosaccharomyces pombe
Database: PomBase single-locus phenotype annotations
Description: A vegetative cell population growth phenotype in which cell growth is decreased relative to normal in a medium containing lysine and serine as nitrogen sources.
Identifier: FYPO:0009092
Synonyms: decreased vegetative cell growth on lysine and serine nitrogen source
Parent terms: is a decreased vegetative cell population growth

Genes whose perturbation gives this phenotype (555):
- ade2: ade2delta (deletion, cell growth assay) PMID:37787768
- ade5: ade5delta (deletion, cell growth assay) PMID:37787768
- ade7: ade7delta (deletion, cell growth assay) PMID:37787768
- aga1: aga1delta (deletion, cell growth assay) PMID:37787768
- agn1: agn1delta (deletion, cell growth assay) PMID:37787768
- ago1: ago1delta (deletion, cell growth assay) PMID:37787768
- aha1 (chaperone activator Aha1): aha1delta (deletion, cell growth assay) PMID:37787768
- aim21: aim21delta (deletion, cell growth assay) PMID:37787768
- aim22: aim22delta (deletion, cell growth assay) PMID:37787768
- alg3: alg3delta (deletion, cell growth assay) PMID:37787768
- alg8: alg8delta (deletion, cell growth assay) PMID:37787768
- alp14: alp14delta (deletion, cell growth assay) PMID:37787768
- alp7: alp7delta (deletion, cell growth assay) PMID:37787768
- apl3: apl3delta (deletion, cell growth assay) PMID:37787768
- apl6: apl6delta (deletion, cell growth assay) PMID:37787768
- apm4: apm4delta (deletion, cell growth assay) PMID:37787768
- aps2: aps2delta (deletion, cell growth assay) PMID:37787768
- arg1: arg1delta (deletion, cell growth assay) PMID:37787768
- arg11: arg11delta (deletion, cell growth assay) PMID:37787768
- arg12: arg12delta (deletion, cell growth assay) PMID:37787768
- arg4: arg4delta (deletion, cell growth assay) PMID:37787768
- arg6 (acetylglutamate synthase Arg6): arg6delta (deletion, cell growth assay) PMID:37787768
- arp6: arp6delta (deletion, cell growth assay) PMID:37787768
- arp9 (SWI/SNF and RSC complex subunit Arp9): arp9delta (deletion, cell growth assay) PMID:37787768
- aru1: aru1delta (deletion, cell growth assay) PMID:37787768
- arv1: arv1delta (deletion, cell growth assay) PMID:37787768
- ash2: ash2delta (deletion, cell growth assay) PMID:37787768
- asp1: asp1delta (deletion, cell growth assay) PMID:37787768
- atf1: atf1delta (deletion, cell growth assay) PMID:37787768
- atg1: atg1delta (deletion, cell growth assay) PMID:37787768
- atg101: atg101delta (deletion, cell growth assay) PMID:37787768
- atg16: atg16delta (deletion, cell growth assay) PMID:37787768
- atg1803: atg1803delta (deletion, cell growth assay) PMID:37787768
- atg8: atg8delta (deletion, cell growth assay) PMID:37787768
- ath1: ath1delta (deletion, cell growth assay) PMID:37787768
- atp10: atp10delta (deletion, cell growth assay) PMID:37787768
- atp19: atp19delta (deletion, cell growth assay) PMID:37787768
- atp7: atp7delta (deletion, cell growth assay) PMID:37787768
- bcs1 (iron-sulfur protein assembly ATPase): bcs1delta (deletion, cell growth assay) PMID:37787768
- bdc1 (bromodomain-containing protein 1): bdc1delta (deletion, cell growth assay) PMID:37787768
- bdf2: bdf2delta (deletion, cell growth assay) PMID:37787768
- bro1 (vacuolar protein-sorting protein): bro1delta (deletion, cell growth assay) PMID:37787768
- bsd1 (heavy metal ion homeostasis protein): bsd1delta (deletion, cell growth assay) PMID:37787768
- bst1: bst1delta (deletion, cell growth assay) PMID:37787768
- bsu1: bsu1delta (deletion, cell growth assay) PMID:37787768
- caf1: caf1delta (deletion, cell growth assay) PMID:37787768
- cbp1: cbp1delta (deletion, cell growth assay) PMID:37787768
- ccq1: ccq1delta (deletion, cell growth assay) PMID:37787768
- cgs2: cgs2delta (deletion, cell growth assay) PMID:37787768
- cho2 (phosphatidylethanolamine N-methyltransferase Cho2): cho2delta (deletion, cell growth assay) PMID:37787768
- chz1: chz1delta (deletion, cell growth assay) PMID:37787768
- cki2: cki2delta (deletion, cell growth assay) PMID:37787768
- clp1: clp1delta (deletion, cell growth assay) PMID:37787768
- clr3: clr3delta (deletion, cell growth assay) PMID:37787768
- coa1: coa1delta (deletion, cell growth assay) PMID:37787768
- coa3: coa3delta (deletion, cell growth assay) PMID:37787768
- coa5: coa5delta (deletion, cell growth assay) PMID:37787768
- coa6: coa6delta (deletion, cell growth assay) PMID:37787768
- coq6: coq6delta (deletion, cell growth assay) PMID:37787768
- cox12 (cytochrome c oxidase subunit VIb): cox12delta (deletion, cell growth assay) PMID:37787768
- cox13: cox13delta (deletion, cell growth assay) PMID:37787768
- cox20: cox20delta (deletion, cell growth assay) PMID:37787768
- cox5: cox5delta (deletion, cell growth assay) PMID:37787768
- cph1: cph1delta (deletion, cell growth assay) PMID:37787768
- crb2: crb2delta (deletion, cell growth assay) PMID:37787768
- csc4: csc4delta (deletion, cell growth assay) PMID:37787768
- csn1: csn1delta (deletion, cell growth assay) PMID:37787768
- csn2: csn2delta (deletion, cell growth assay) PMID:37787768
- css1 (inositol phosphosphingolipid phospholipase C Css1): css1delta (deletion, cell growth assay) PMID:37787768
- csx1: csx1delta (deletion, cell growth assay) PMID:37787768
- ctr4: ctr4delta (deletion, cell growth assay) PMID:37787768
- ctr6: ctr6delta (deletion, cell growth assay) PMID:37787768
- ctu1: ctu1delta (deletion, cell growth assay) PMID:37787768
- cue1: cue1delta (deletion, cell growth assay) PMID:37787768
- cwf29: cwf29delta (deletion, cell growth assay) PMID:37787768
- cyc1 (cytochrome c): cyc1delta (deletion, cell growth assay) PMID:37787768
- cyc3: cyc3delta (deletion, cell growth assay) PMID:37787768
- cyt2: cyt2delta (deletion, cell growth assay) PMID:37787768
- dal2: dal2delta (deletion, cell growth assay) PMID:37787768
- dbl3: dbl3delta (deletion, cell growth assay) PMID:37787768
- dbl5: dbl5delta (deletion, cell growth assay) PMID:37787768
- dbr1: dbr1delta (deletion, cell growth assay) PMID:37787768
- def1: def1delta (deletion, cell growth assay) PMID:37787768
- deg1: deg1delta (deletion, cell growth assay) PMID:37787768
- dhx29: dhx29delta (deletion, cell growth assay) PMID:37787768
- did2: did2delta (deletion, cell growth assay) PMID:37787768
- dis2 (type 1 serine/threonine-protein phosphatase catalytic subunit Dis2): dis2delta (deletion, cell growth assay) PMID:37787768
- dis32: dis32delta (deletion, cell growth assay) PMID:37787768
- dlc1: dlc1delta (deletion, cell growth assay) PMID:37787768
- dmc1: dmc1delta (deletion, cell growth assay) PMID:37787768
- dnt1: dnt1delta (deletion, cell growth assay) PMID:37787768
- dot2: dot2delta (deletion, cell growth assay) PMID:37787768
- dph3: dph3delta (deletion, cell growth assay) PMID:37787768
- dph4: dph4delta (deletion, cell growth assay) PMID:37787768
- dre4: dre4delta (deletion, cell growth assay) PMID:37787768
- dss1: dss1delta (deletion, cell growth assay) PMID:37787768
- duc2: duc2delta (deletion, cell growth assay) PMID:37787768
- eaf1: eaf1delta (deletion, cell growth assay) PMID:37787768
- eaf7: eaf7delta (deletion, cell growth assay) PMID:37787768
- eap1: eap1delta (deletion, cell growth assay) PMID:37787768
- ecl3: ecl3delta (deletion, cell growth assay) PMID:37787768
- ecm33: ecm33delta (deletion, cell growth assay) PMID:37787768
- efr3: efr3delta (deletion, cell growth assay) PMID:37787768
- ell1: ell1delta (deletion, cell growth assay) PMID:37787768
- elp5: elp5delta (deletion, cell growth assay) PMID:37787768
- emi5: sdh5delta (deletion, cell growth assay) PMID:37787768
- eng1: eng1delta (deletion, cell growth assay) PMID:37787768
- erf2: erf2delta (deletion, cell growth assay) PMID:37787768
- erm2: erm2delta (deletion, cell growth assay) PMID:37787768
- etr1: etr1delta (deletion, cell growth assay) PMID:37787768
- exg2: exg2delta (deletion, cell growth assay) PMID:37787768
- exo70: exo70delta (deletion, cell growth assay) PMID:37787768
- fep1: fep1delta (deletion, cell growth assay) PMID:37787768
- fex2: fex2delta (deletion, cell growth assay) PMID:37787768
- fft3: fft3delta (deletion, cell growth assay) PMID:37787768
- fhn1: fhn1delta (deletion, cell growth assay) PMID:37787768
- fil1: fil1delta (deletion, cell growth assay) PMID:37787768
- fis1: fis1delta (deletion, cell growth assay) PMID:37787768
- fkh1: fkh1delta (deletion, cell growth assay) PMID:37787768
- fmt1: fmt1delta (deletion, cell growth assay) PMID:37787768
- fpb26 (fructose-2,6-bisphosphate 2-phosphatase): fbp26delta (deletion, cell growth assay) PMID:37787768
- fra3: fra3delta (deletion, cell growth assay) PMID:37787768
- fsf1: fsf1delta (deletion, cell growth assay) PMID:37787768
- fsh2: fsh2delta (deletion, cell growth assay) PMID:37787768
- fsv1: fsv1delta (deletion, cell growth assay) PMID:37787768
- gar2: gar2delta (deletion, cell growth assay) PMID:37787768
- gcn1: gcn1delta (deletion, cell growth assay) PMID:37787768
- gde1: gde1delta (deletion, cell growth assay) PMID:37787768
- gef3: gef3delta (deletion, cell growth assay) PMID:37787768
- gep3: gep3delta (deletion, cell growth assay) PMID:37787768
- ght8: ght8delta (deletion, cell growth assay) PMID:37787768
- gid2: gid2delta (deletion, cell growth assay) PMID:37787768
- git1: git1delta (deletion, cell growth assay) PMID:37787768
- git11: git11delta (deletion, cell growth assay) PMID:37787768
- git3: git3delta (deletion, cell growth assay) PMID:37787768
- git5: git5delta (deletion, cell growth assay) PMID:37787768
- glc8: glc8delta (deletion, cell growth assay) PMID:37787768
- gma12: gma12delta (deletion, cell growth assay) PMID:37787768
- gnr1: gnr1delta (deletion, cell growth assay) PMID:37787768
- gor2 (glyoxylate reductase): gor2delta (deletion, cell growth assay) PMID:37787768
- gpa2: gpa2delta (deletion, cell growth assay) PMID:37787768
- gpd1: gpd1delta (deletion, cell growth assay) PMID:37787768
- gpl1: gpl1delta (deletion, cell growth assay) PMID:37787768
- gpp74: gpp74delta (deletion, cell growth assay) PMID:37787768
- gpx1: gpx1delta (deletion, cell growth assay) PMID:37787768
- grn1: grn1delta (deletion, cell growth assay) PMID:37787768
- gsa1: gsa1delta (deletion, cell growth assay) PMID:37787768
- gsf2: gsf2delta (deletion, cell growth assay) PMID:37787768
- gsk3: gsk3delta (deletion, cell growth assay) PMID:37787768
- gsk31: gsk31delta (deletion, cell growth assay) PMID:37787768
- gst2: gst2delta (deletion, cell growth assay) PMID:37787768
- gtr1: gtr1delta (deletion, cell growth assay) PMID:37787768
- gyp1: gyp1delta (deletion, cell growth assay) PMID:37787768
- hel2: rqt1delta (deletion, cell growth assay) PMID:37787768
- hgh1: hgh1delta (deletion, cell growth assay) PMID:37787768
- hhf2: hhf2delta (deletion, cell growth assay) PMID:37787768
- hhp2: hhp2delta (deletion, cell growth assay) PMID:37787768
- his5 (imidazoleglycerol-phosphate dehydratase His5): his5delta (deletion, cell growth assay) PMID:37787768
- his7: his7delta (deletion, cell growth assay) PMID:37787768
- hmt2: hmt2delta (deletion, cell growth assay) PMID:37787768
- hob3: hob3delta (deletion, cell growth assay) PMID:37787768
- hom6: hom6delta (deletion, cell growth assay) PMID:37787768
- hos2 (class 1 histone deacetylase Hos2): hos2delta (deletion, cell growth assay) PMID:37787768
- hpt1: hpt1delta (deletion, cell growth assay) PMID:37787768
- hrd1: hrd1delta (deletion, cell growth assay) PMID:37787768
- hrp3: hrp3delta (deletion, cell growth assay) PMID:37787768
- hse1: hse1delta (deletion, cell growth assay) PMID:37787768
- hsp20: hsp20delta (deletion, cell growth assay) PMID:37787768
- hsp3101: hsp3101delta (deletion, cell growth assay) PMID:37787768
- icp55: icp55delta (deletion, cell growth assay) PMID:37787768
- idn1: idn1delta (deletion, cell growth assay) PMID:37787768
- ies6: ies6delta (deletion, cell growth assay) PMID:37787768
- ilv3 (dihydroxy-acid dehydratase): ilv3delta (deletion, cell growth assay) PMID:37787768
- img2: img2delta (deletion, cell growth assay) PMID:37787768
- imt1: imt1delta (deletion, cell growth assay) PMID:37787768
- imt2: imt2delta (deletion, cell growth assay) PMID:37787768
- inh1: inh1delta (deletion, cell growth assay) PMID:37787768
- int6 (translation initiation factor): int6delta (deletion, cell growth assay) PMID:37787768
- inv1 (external invertase, beta-fructofuranosidase Inv1): inv1delta (deletion, cell growth assay) PMID:37787768
- ipk1: ipk1delta (deletion, cell growth assay) PMID:37787768
- isp3: isp3delta (deletion, cell growth assay) PMID:37787768
- isp6: isp6delta (deletion, cell growth assay) PMID:37787768
- isp7: isp7delta (deletion, cell growth assay) PMID:37787768
- itr1: itr1delta (deletion, cell growth assay) PMID:37787768
- kap111: kap111delta (deletion, cell growth assay) PMID:37787768
- ker1: ker1delta (deletion, cell growth assay) PMID:37787768
- kin1: kin1delta (deletion, cell growth assay) PMID:37787768
- knh4: knh4delta (deletion, cell growth assay) PMID:37787768
- knk1: knk1delta (deletion, cell growth assay) PMID:37787768
- ksp1: ksp1delta (deletion, cell growth assay) PMID:37787768
- lam2: lam2delta (deletion, cell growth assay) PMID:37787768
- leo1: leo1delta (deletion, cell growth assay) PMID:37787768
- leu2 (3-isopropylmalate dehydratase Leu2): leu2delta (deletion, cell growth assay) PMID:37787768
- lon1 (Lon protease): lon1delta (deletion, cell growth assay) PMID:37787768
- los1: los1delta (deletion, cell growth assay) PMID:37787768
- lsb4: lsb4delta (deletion, cell growth assay) PMID:37787768
- lsd90: lsd90delta (deletion, cell growth assay) PMID:37787768
- lys3: lys3delta (deletion, cell growth assay) PMID:37787768
- mag2: mag2delta (deletion, cell growth assay) PMID:37787768
- mal1: mal1delta (deletion, cell growth assay) PMID:37787768
- mat3-Mi: mat3-Midelta (deletion, cell growth assay) PMID:37787768
- mbx1: mbx1delta (deletion, cell growth assay) PMID:37787768
- mbx2: mbx2delta (deletion, cell growth assay) PMID:37787768
- mde6: mde6delta (deletion, cell growth assay) PMID:37787768
- med6: med6delta (deletion, cell growth assay) PMID:37787768
- mei3 (meiosis inducing protein Mei3;protein Mei3): mei3delta (deletion, cell growth assay) PMID:37787768
- met10: met10delta (deletion, cell growth assay) PMID:37787768
- met8: met8delta (deletion, cell growth assay) PMID:37787768
- meu22: meu22delta (deletion, cell growth assay) PMID:37787768
- meu23: meu23delta (deletion, cell growth assay) PMID:37787768
- meu31 (protein meu31): meu31delta (deletion, cell growth assay) PMID:37787768
- meu32: meu32delta (deletion, cell growth assay) PMID:37787768
- meu34: meu34delta (deletion, cell growth assay) PMID:37787768
- meu7: meu7delta (deletion, cell growth assay) PMID:37787768
- mic60: mic60delta (deletion, cell growth assay) PMID:37787768
- mkh1: mkh1delta (deletion, cell growth assay) PMID:37787768
- mkt1: mkt1delta (deletion, cell growth assay) PMID:37787768
- mlo2: mlo2delta (deletion, cell growth assay) PMID:37787768
- mmb1: mmb1delta (deletion, cell growth assay) PMID:37787768
- mms1: mms1delta (deletion, cell growth assay) PMID:37787768
- mms2: mms2delta (deletion, cell growth assay) PMID:37787768
- mnh1: mnh1delta (deletion, cell growth assay) PMID:37787768
- mni1: mni1delta (deletion, cell growth assay) PMID:37787768
- moc3: moc3delta (deletion, cell growth assay) PMID:37787768
- mpg2 (mannose-1-phosphate guanyltransferase): mpg2delta (deletion, cell growth assay) PMID:37787768
- mrpl50: mrpl50delta (deletion, cell growth assay) PMID:37787768
- mrs3: mrs3delta (deletion, cell growth assay) PMID:37787768
- mrx21 (coenzyme A/ diphosphate transporter): mrx21delta (deletion, cell growth assay) PMID:37787768
- msc1: msc1delta (deletion, cell growth assay) PMID:37787768
- msd1: msd1delta (deletion, cell growth assay) PMID:37787768
- mss1: mss1delta (deletion, cell growth assay) PMID:37787768
- mtd1: mtd1delta (deletion, cell growth assay) PMID:37787768
- mtg1: mtg1delta (deletion, cell growth assay) PMID:37787768
- mug15: mug15delta (deletion, cell growth assay) PMID:37787768
- mug150: mug150delta (deletion, cell growth assay) PMID:37787768
- mug168: mug168delta (deletion, cell growth assay) PMID:37787768
- mug24: mug24delta (deletion, cell growth assay) PMID:37787768
- mug57: mug57delta (deletion, cell growth assay) PMID:37787768
- mug62: mug62delta (deletion, cell growth assay) PMID:37787768
- mug68: mug68delta (deletion, cell growth assay) PMID:37787768
- mug98: mug98delta (deletion, cell growth assay) PMID:37787768
- mus7 (DNA repair protein Mus7/Mms22): mus7delta (deletion, cell growth assay) PMID:37787768
- mus81: mus81delta (deletion, cell growth assay) PMID:37787768
- naa20: naa20delta (deletion, cell growth assay) PMID:37787768
- nap1 (histone H2A-H2B chaperone Nap1): nap1delta (deletion, cell growth assay) PMID:37787768
- nas2: nas2delta (deletion, cell growth assay) PMID:37787768
- nas6: nas6delta (deletion, cell growth assay) PMID:37787768
- nem1: nem1delta (deletion, cell growth assay) PMID:37787768
- neo1: neo1delta (deletion, cell growth assay) PMID:37787768
- nfs1: nfs1delta (deletion, cell growth assay) PMID:37787768
- ngg1 (SAGA complex subunit Ngg1/Ada3): ngg1delta (deletion, cell growth assay) PMID:37787768
- nhe1: nhe1delta (deletion, cell growth assay) PMID:37787768
- nif1: nif1delta (deletion, cell growth assay) PMID:37787768
- nnt1: efm7delta (deletion, cell growth assay) PMID:37787768
- nop52: nop52delta (deletion, cell growth assay) PMID:37787768
- npc2: npc2delta (deletion, cell growth assay) PMID:37787768
- npp106: npp106delta (deletion, cell growth assay) PMID:37787768
- npr2: npr2delta (deletion, cell growth assay) PMID:37787768
- nrk1: nrk1delta (deletion, cell growth assay) PMID:37787768
- nta1 (protein N-terminal amidase nta1): nta1delta (deletion, cell growth assay) PMID:37787768
- nup132: nup132delta (deletion, cell growth assay) PMID:37787768
- nup37: nup37delta (deletion, cell growth assay) PMID:37787768
- nvj2: nvj2delta (deletion, cell growth assay) PMID:37787768
- oca8: oca8delta (deletion, cell growth assay) PMID:37787768
- oct1: oct1delta (deletion, cell growth assay) PMID:37787768
- oga1: oga1delta (deletion, cell growth assay) PMID:37787768
- ogm1: ogm1delta (deletion, cell growth assay) PMID:37787768
- ogm4: ogm4delta (deletion, cell growth assay) PMID:37787768
- osh3: osh3delta (deletion, cell growth assay) PMID:37787768
- osh41: osh41delta (deletion, cell growth assay) PMID:37787768
- otg1 (alpha-1,3-galactosyltransferase Otg1): otg1delta (deletion, cell growth assay) PMID:37787768
- pabp: pabpdelta (deletion, cell growth assay) PMID:37787768
- pac3: pac3delta (deletion, cell growth assay) PMID:37787768
- pac4: pac4delta (deletion, cell growth assay) PMID:37787768
- paf1: paf1delta (deletion, cell growth assay) PMID:37787768
- pan2: pan2delta (deletion, cell growth assay) PMID:37787768
- pan3: pan3delta (deletion, cell growth assay) PMID:37787768
- pan5: pan5delta (deletion, cell growth assay) PMID:37787768
- pan6: pan6delta (deletion, cell growth assay) PMID:37787768
- pas1: pas1delta (deletion, cell growth assay) PMID:37787768
- pas4: pas4delta (deletion, cell growth assay) PMID:37787768
- pcf1 (histone H3-H4 chaperone, CAF assembly factor (CAF-1) complex subunit A Pcf1): pcf1delta (deletion, cell growth assay) PMID:37787768
- pcl1: pcl1delta (deletion, cell growth assay) PMID:37787768
- pdc2: pdc2delta (deletion, cell growth assay) PMID:37787768
- pdc201: pdc201delta (deletion, cell growth assay) PMID:37787768
- pdr16: pdr16delta (deletion, cell growth assay) PMID:37787768
- pds5: pds5delta (deletion, cell growth assay) PMID:37787768
- pdx1: pdx1delta (deletion, cell growth assay) PMID:37787768
- pep3: pep3delta (deletion, cell growth assay) PMID:37787768
- pep7: pep7delta (deletion, cell growth assay) PMID:37787768
